CASP8
Homo sapiens, Harmonizome dataset MSigDB Cancer Gene Co-expression Modules

caspase 8, apoptosis-related cysteine peptidase. This gene encodes a member of the cysteine-aspartic acid protease (caspase) family. Sequential activation of caspases plays a central role in the execution-phase of cell apoptosis. Caspases exist as inactive proenzymes composed of a prodomain, a large protease subunit, and a small protease subunit. Activation of caspases requires proteolytic processing at conserved internal aspartic residues to generate a heterodimeric enzyme consisting of the large and small subunits. This protein is involved in the programmed cell death induced by Fas and various apoptotic stimuli. The N-terminal FADD-like death effector domain of this protein suggests that it may interact with Fas-interacting protein FADD. This protein was detected in the insoluble fraction of the affected brain region from Huntington disease patients but not in those from normal controls, which implicated the role in neurodegenerative diseases. Many alternatively spliced transcript variants encoding different isoforms have been described, although not all variants have had their full-length sequences determined. [provided by RefSeq, Jul 2008] (NCBI Entrez Gene Database, 841)

Link: http://www.broadinstitute.org/gsea/msigdb/cards/GNF2_CASP8
Set type: co-expressed gene
Association: gene-gene associations by co-expression of genes across collections of microarray samples
Measurement: gene expression by microarray or RNA-seq

Genes (27):
ARHGAP45, ATM, BIN2, BTN3A1, BTN3A2, BTN3A3, C11orf21, CASP8, CYTH1, CYTIP, FYB1, GIMAP4, GIMAP6, HECA, ITGAL, LCP2, MBNL1, PARP8, PTPRC, RIGI, RNF44, SEMA4D, SNRK, STK10, STK38,
TMC6, TRAF3IP3
